Set: Ionocyte CL0005006
Species: Homo sapiens
Database: Enrichr library Azimuth Cell Types 2021
Set type: marker genes of a cell type
Resource: https://azimuth.hubmapconsortium.org/

Genes (14):
ATP6V1B1, ASCL3, STAC2, SMIM11, MFSD6L, PSMG1, HEPACAM2, FOXI1, PHGR1, TMPRSS11E, BIK, TMEM61, BSND, TFF3
